Disease: mitochondrial complex IV deficiency nuclear type 4
Species: Caenorhabditis elegans
Database: Alliance of Genome Resources disease annotations
Description: A COX deficiency, benign infantile mitochondrial myopathy that has material basis in homozygous or compound heterozygous mutation in the SCO1 gene on chromosome 17p13.1.
Identifier: DOID:0070493
Synonyms: MC4DN4; SCO1-RELATED CONDITION
Parent terms: is a autosomal recessive disease; is a COX deficiency, benign infantile mitochondrial myopathy
Evidence codes: IEA electronic annotation

Associated genes (1):
- sco-1 (Thioredoxin domain-containing protein): implicated via orthology, IEA based on SCO1 (Hsa), Scox (Dme)
